immunodeficiency 121
Rattus norvegicus, Rat Genome Database disease ontology annotations

A severe combined immunodeficiency that is characterized by T-, B-, NK+/- severe combined immunodeficiency associated with failure to thrive, erythrodermia, diarrhea, and alopecia and that has material basis in heterozygous mutation in the PSMB10 gene on chromosome 16q22.

Identifier: DOID:0061087
Synonyms: IMD121; immunodeficiency 121 with autoinflammation
Parent terms: is a autosomal dominant disease; is a severe combined immunodeficiency
Evidence codes: ISO sequence orthology

Genes annotated directly (1):
- Psmb10 (proteasome 20S subunit beta 10): ISO from OMIM; ISO from ClinVar PMID:25741868
